# glucosaminyl-phosphatidylinositol O-acyltransferase activity

Organism: Aspergillus nidulans FGSC A4
Source: Gene Ontology annotations
Aspect: molecular function
Evidence codes: IBA biological aspect of ancestor

Catalysis of the reaction: 6-(alpha-D-glucosaminyl)-1-(1,2-diacyl-sn-glycero-3-phospho)-1D-myo-inositol + fatty acyl-CoA = 2-acyl-6-(alpha-D-glucosaminyl)-1-(1,2-diacyl-sn-glycero-3-phospho)-1D-myo-inositol + CoA.

Genes annotated directly (1):
- gwt1 (glucosaminyl-phosphotidylinositol O-acyltransferase): enables, IBA

Identifier: GO:0032216
Synonyms: glucosaminyl-phosphotidylinositol O-acyltransferase activity
Parent terms: is a acyltransferase activity, transferring groups other than amino-acyl groups
